Structure: epithelium of epididymis
Species: Mus musculus
Database: Alliance of Genome Resources curated wild-type expression
Identifier: EMAPA:30445
Parent terms: is a male reproductive system epithelium; part of epididymis
Child terms with annotated genes: epithelium of cauda of epididymis (1); epithelium of corpus epididymis (1); epithelium of caput of epididymis (2)
Aspect: anatomical structure

Genes expressed here (32):
- Tbx3 (T-box 3): (TS28, RNA in situ) PMID:22223620
- Gaa (glucosidase, alpha, acid): (TS28, RNA in situ) PMID:10233847
- Tspo (translocator protein): (TS28, immunohistochemistry) PMID:24040265
- Dkc1 (dyskeratosis congenita 1, dyskerin): (TS28, RNA in situ) PMID:10903840
- Adh1 (alcohol dehydrogenase 1 (class I)): (TS28, RNA in situ) PMID:8892527
- Kpna2 (karyopherin subunit alpha 2): (TS28, RNA in situ)
- Adh7 (alcohol dehydrogenase 7 (class IV), mu or sigma polypeptide): (TS28, RNA in situ) PMID:8892527
- Tbx2 (T-box 2): (TS28, RNA in situ) PMID:22223620
- Spz1 (spermatogenic leucine zipper 1): (TS28, immunohistochemistry) PMID:11165476
- Zfp185 (zinc finger protein 185): (TS26, RNA in situ) PMID:9268636
- Cbln4 (cerebellin 4 precursor protein): (TS28, RNA in situ)
- Cyp17a1 (cytochrome P450, family 17, subfamily a, polypeptide 1): (TS28, RNA in situ) PMID:16003771; (TS28, knock-in reporter) PMID:32472014
- Ntrk1 (neurotrophic tyrosine kinase, receptor, type 1): (TS28, immunohistochemistry) PMID:10491653; (TS27, immunohistochemistry) PMID:10491653
- Ncoa4 (nuclear receptor coactivator 4): (TS28, immunohistochemistry) PMID:20354146
- Brd2 (bromodomain containing 2): (TS28, RNA in situ) PMID:9811568
- Fgf7 (fibroblast growth factor 7): (TS26, immunohistochemistry) PMID:26934381
- Ca9 (carbonic anhydrase 9): (TS28, immunohistochemistry) PMID:15385577
- Mki67 (antigen identified by monoclonal antibody Ki 67): (TS26, immunohistochemistry) PMID:17592132; (TS25, immunohistochemistry) PMID:17592132
- Phpt1 (phosphohistidine phosphatase 1): (TS28, immunohistochemistry) PMID:19396692
- Ar (androgen receptor): (TS26, immunohistochemistry) PMID:17592132; (TS25, immunohistochemistry) PMID:17592132; 1 more
- Atp6v0a4 (ATPase, H+ transporting, lysosomal V0 subunit A4): (TS28, immunohistochemistry) PMID:27368196
- Nampt (nicotinamide phosphoribosyltransferase): (TS28, RNA in situ)
- Cdh1 (cadherin 1): (TS27, immunohistochemistry) PMID:24753105
- Ano1 (anoctamin 1, calcium activated chloride channel): (TS28, RNA in situ)
- Eppin (epididymal peptidase inhibitor): (TS28, immunohistochemistry) PMID:12909348
- Pax2 (paired box 2): (TS25, RNA in situ) PMID:17592132; (TS26, RNA in situ) PMID:17592132
- Pam16 (presequence translocase-asssociated motor 16): (TS28, immunohistochemistry) PMID:12704206
- Dstn (destrin): (TS28, RNA in situ) PMID:11809832
- Psap (prosaposin): (TS28, RNA in situ) PMID:7992842
- Ror2 (receptor tyrosine kinase-like orphan receptor 2): (TS27, immunohistochemistry) PMID:24753105
- Aspm (abnormal spindle microtubule assembly): (TS28, RNA in situ) PMID:12351193
- Atp6v1b1 (ATPase, H+ transporting, lysosomal V1 subunit B1): (TS28, immunohistochemistry) PMID:27368196

Further genes annotated to more specific terms (1):
- Lbx2 (ladybird homeobox 2)
